Organism: Candida albicans SC5314
Source: Candida Genome Database phenotype annotations

Genes whose perturbation gives this phenotype (2):
- HOG1 (mitogen-activated protein kinase): null, homozygous diploid, classical genetics, mutant shows a synergistic antifungal effect with NaCl and geldanamycin PMID:38718854; null, homozygous diploid, classical genetics, mutant shows a synergistic antifungal effect with FLC and geldanamycin PMID:38718854
- YOR1 (ATP-binding cassette transporter): null, homozygous diploid, classical genetics PMID:34143207

Phenotype: resistance to chemicals: decreased (geldanamycin)
Parent terms: is a resistance to chemicals: decreased
